Golgi organization
Candida albicans SC5314, Gene Ontology annotations

A process that is carried out at the cellular level which results in the assembly, arrangement of constituent parts, or disassembly of the Golgi apparatus.

Identifier: GO:0007030
Synonyms: Golgi apparatus organization; Golgi organisation
Parent terms: is a organelle organization; part of endomembrane system organization
Child terms with annotated genes: vesicle fusion with Golgi apparatus (4)
Aspect: biological process
Evidence codes: IBA biological aspect of ancestor; IEA electronic annotation

Genes annotated directly (1):
- CAALFM_CR02630CA (Golgi transport complex subunit): acts upstream of or within, IEA

Genes annotated directly: involved in, IBA (12):
ERV29, ERV25, ERP5, CAALFM_CR03260WA, SHP1, SEC34, CAALFM_C103690WA, CAALFM_C205800CA, CAALFM_C202000WA, CAALFM_C205290CA, CAALFM_C105980WA, EMP24

Further genes annotated to more specific terms (4):
- SEC22 (SNAP receptor)
- TIP1 (transporter)
- VTI1 (v-SNARE protein)
- USO1 (Uso1p)
